microRNA set: metanephric glomerular visceral epithelial cell development
Species: Mus musculus
Database: miEAA, miRPathDB GO Biological process mature

microRNAs (1):
- mmu-miR-1949
